GO term: aspartyl-tRNA aminoacylation
Species: Homo sapiens
Database: Gene Ontology annotations
Description: The process of coupling aspartate to aspartyl-tRNA, catalyzed by aspartyl-tRNA synthetase. The aspartyl-tRNA synthetase is a class-II synthetase. The activated amino acid is transferred to the 3'-OH group of an aspartic acid accetping tRNA.
Identifier: GO:0006422
Parent terms: is a tRNA aminoacylation for protein translation
Aspect: biological process
Evidence codes: IBA biological aspect of ancestor; IDA direct assay; IEA electronic annotation; TAS traceable author statement

Genes annotated directly (2):
- DARS1 (aspartyl-tRNA synthetase 1): involved in, TAS PMID:8449960; IDA PMID:9421509; IEA; IBA
- DARS2 (aspartyl-tRNA synthetase 2, mitochondrial): involved in, IBA
